Organism: Mus musculus
Source: Mouse Genome Informatics, Mammalian Phenotype annotations of single-gene genotypes

Genes whose perturbation gives this phenotype (2):
- Pitx1 (paired-like homeodomain transcription factor 1): Pitx1<tm1Jdr>/Pitx1<tm1Jdr> PMID:10101115
- Sox9 (SRY (sex determining region Y)-box 9): Sox9<tm1Crm>/Sox9<+> PMID:11371614

Phenotype: bifurcated tongue
tongue is split into two halves at the anterior tip; division does not extend the full length of the tongue; this is normal in some animals such as reptiles
Identifier: MP:0009910
Synonyms: forked tongue
Parent terms: is a abnormal tongue morphology
